# RNA polymerase II transcription repressor complex (GO:0090571)

Organism: Homo sapiens
Source: miEAA, GO Annotations indirect mature

microRNAs (241):
hsa-let-7a-5p, hsa-let-7b-5p, hsa-let-7c-5p, hsa-let-7d-5p, hsa-let-7e-5p, hsa-let-7f-5p, hsa-let-7g-5p, hsa-let-7i-5p, hsa-miR-100-3p, hsa-miR-101-3p, hsa-miR-103b, hsa-miR-106b-5p, hsa-miR-1179, hsa-miR-1206, hsa-miR-1226-3p, hsa-miR-1228-3p, hsa-miR-1244, hsa-miR-1248, hsa-miR-125a-3p, hsa-miR-125a-5p, hsa-miR-126-3p, hsa-miR-126-5p, hsa-miR-1267, hsa-miR-1277-5p, hsa-miR-128-3p,
hsa-miR-129-2-3p, hsa-miR-1294, hsa-miR-1304-5p, hsa-miR-130a-3p, hsa-miR-135a-5p, hsa-miR-135b-5p, hsa-miR-142-5p, hsa-miR-144-3p, hsa-miR-145-5p, hsa-miR-148a-3p, hsa-miR-148a-5p, hsa-miR-151a-5p, hsa-miR-155-5p, hsa-miR-16-2-3p, hsa-miR-16-5p, hsa-miR-17-5p, hsa-miR-182-5p, hsa-miR-1827, hsa-miR-184, hsa-miR-185-5p, hsa-miR-186-5p, hsa-miR-18a-5p, hsa-miR-18b-5p, hsa-miR-190a-3p, hsa-miR-195-3p,
hsa-miR-196a-5p, hsa-miR-196b-5p, hsa-miR-197-3p, hsa-miR-1976, hsa-miR-199a-3p, hsa-miR-199b-3p, hsa-miR-19a-3p, hsa-miR-19b-1-5p, hsa-miR-19b-2-5p, hsa-miR-208a-3p, hsa-miR-208b-3p, hsa-miR-20a-5p, hsa-miR-21-5p, hsa-miR-212-3p, hsa-miR-216a-3p, hsa-miR-217-5p, hsa-miR-218-5p, hsa-miR-221-3p, hsa-miR-222-3p, hsa-miR-223-3p, hsa-miR-23a-3p, hsa-miR-23a-5p, hsa-miR-23b-5p, hsa-miR-24-3p, hsa-miR-25-3p,
hsa-miR-25-5p, hsa-miR-2681-5p, hsa-miR-2682-5p, hsa-miR-26a-5p, hsa-miR-27a-3p, hsa-miR-27b-3p, hsa-miR-29a-3p, hsa-miR-29b-3p, hsa-miR-302a-5p, hsa-miR-30a-3p, hsa-miR-30c-5p, hsa-miR-30d-3p, hsa-miR-30d-5p, hsa-miR-30e-3p, hsa-miR-31-5p, hsa-miR-3129-5p, hsa-miR-3133, hsa-miR-3149, hsa-miR-3157-5p, hsa-miR-3159, hsa-miR-3173-3p, hsa-miR-32-5p, hsa-miR-320a-3p, hsa-miR-320b, hsa-miR-323a-3p,
hsa-miR-324-3p, hsa-miR-335-5p, hsa-miR-33a-3p, hsa-miR-33a-5p, hsa-miR-33b-5p, hsa-miR-340-5p, hsa-miR-34a-3p, hsa-miR-34a-5p, hsa-miR-34b-3p, hsa-miR-34b-5p, hsa-miR-34c-5p, hsa-miR-3612, hsa-miR-3617-5p, hsa-miR-3622a-3p, hsa-miR-3622b-3p, hsa-miR-3658, hsa-miR-3668, hsa-miR-3681-3p, hsa-miR-371a-3p, hsa-miR-373-3p, hsa-miR-375-3p, hsa-miR-376a-2-5p, hsa-miR-377-5p, hsa-miR-378a-3p, hsa-miR-3919,
hsa-miR-3927-5p, hsa-miR-3935, hsa-miR-423-5p, hsa-miR-4275, hsa-miR-4279, hsa-miR-4289, hsa-miR-429, hsa-miR-4316, hsa-miR-4328, hsa-miR-4329, hsa-miR-4422, hsa-miR-4426, hsa-miR-4432, hsa-miR-4474-3p, hsa-miR-449a, hsa-miR-449b-3p, hsa-miR-449c-5p, hsa-miR-4510, hsa-miR-451a, hsa-miR-4524a-3p, hsa-miR-455-3p, hsa-miR-4647, hsa-miR-4662b, hsa-miR-4666a-5p, hsa-miR-4668-5p,
hsa-miR-4677-3p, hsa-miR-4691-3p, hsa-miR-4695-5p, hsa-miR-4699-3p, hsa-miR-4714-3p, hsa-miR-4719, hsa-miR-4722-3p, hsa-miR-4735-3p, hsa-miR-4735-5p, hsa-miR-4762-5p, hsa-miR-4775, hsa-miR-4786-3p, hsa-miR-4795-3p, hsa-miR-4795-5p, hsa-miR-4797-5p, hsa-miR-487b-3p, hsa-miR-494-3p, hsa-miR-498-5p, hsa-miR-499a-3p, hsa-miR-499a-5p, hsa-miR-499b-3p, hsa-miR-5011-5p, hsa-miR-5089-5p, hsa-miR-510-3p, hsa-miR-512-5p,
hsa-miR-513a-5p, hsa-miR-513c-5p, hsa-miR-514b-5p, hsa-miR-516a-5p, hsa-miR-5197-5p, hsa-miR-520a-5p, hsa-miR-525-5p, hsa-miR-548au-3p, hsa-miR-548av-3p, hsa-miR-548c-3p, hsa-miR-5585-3p, hsa-miR-5590-3p, hsa-miR-5591-3p, hsa-miR-561-3p, hsa-miR-568, hsa-miR-586, hsa-miR-590-3p, hsa-miR-590-5p, hsa-miR-592, hsa-miR-599, hsa-miR-6069, hsa-miR-6079, hsa-miR-6086, hsa-miR-615-3p, hsa-miR-619-5p,
hsa-miR-621, hsa-miR-622, hsa-miR-641, hsa-miR-646, hsa-miR-650, hsa-miR-6505-5p, hsa-miR-6506-5p, hsa-miR-6507-3p, hsa-miR-6516-3p, hsa-miR-653-5p, hsa-miR-655-5p, hsa-miR-665, hsa-miR-671-5p, hsa-miR-6727-3p, hsa-miR-6747-3p, hsa-miR-6758-3p, hsa-miR-6765-5p, hsa-miR-6807-5p, hsa-miR-6809-5p, hsa-miR-6815-3p, hsa-miR-6828-5p, hsa-miR-6832-3p, hsa-miR-6835-3p, hsa-miR-6882-5p, hsa-miR-6891-5p,
hsa-miR-7-5p, hsa-miR-744-5p, hsa-miR-7856-5p, hsa-miR-8068, hsa-miR-8074, hsa-miR-889-5p, hsa-miR-9-5p, hsa-miR-92a-1-5p, hsa-miR-92a-2-5p, hsa-miR-92a-3p, hsa-miR-92b-3p, hsa-miR-93-5p, hsa-miR-940, hsa-miR-95-5p, hsa-miR-96-5p, hsa-miR-98-5p
